NCI-H2110
Homo sapiens, Harmonizome dataset Klijn et al., Nat. Biotechnol., 2015 Cell Line Gene Expression Profiles

disease: non-small cell lung cancer (lung primary) (Cell Line Ontology, CLO_0008054)

Set type: cell line
Association: gene-cell line associations by differential expression of gene across cell lines
Measurement: gene expression by RNA-seq

High expression (816):
MT-TA, MT-TV, RND1, LRRC37A6P, TPM3, AVPI1, STX10, SH2D3A, CMBL, BRIX1, RAD1, HDGF, LAMTOR2, DCST1, CASP9, FDPS, LOC100505666, FLAD1, SPIRE2, PAIP1, CCDC77, UBQLN4, NMB, SLC33A2, PSMG3,
CCT3, RAB25, MAFK, LOC100128653, CCT8, SLC45A4, B4GALNT3, OXCT1, ISG20L2, GON4L, KRTCAP3, SPATA32, LTAP1, RIT1, GPR153, TMEM267, MT-TN, CKS1B, PDCD6, BORCS5, ZBTB7B, SLC39A1, NDUFS6, TICAM1, ITGB1,
TDRKH, ADAM15, HMGN3-AS1, ARNT2, JTB, SNAPIN, MED10, ALG1L1P, NAXE, ICMT-DT, CHTOP, MRPL24, CAGE1, HGSNAT, TJP3, NMRK1, SPSB2, OSMR, EFNA1, COA4, METTL25B, S100A16, ZSCAN31, TGIF1, RUSC1-AS1,
MPP7, DPM3, VPS72, LMO7, LY6K, LOC100288181, CEP72, GRTP1, COA1, BLVRB, PMF1-BGLAP, FBXO4, RICTOR, LTN1, RASD1, TMEM126B, VRK2, YME1L1, LMBRD2, TTC33, NKD2, PMF1, CCDC7, SLC50A1, AQP3,
DLGAP1-AS1, MARCHF6, CCNJL, CELA2B, PTGR1, RWDD2B, HSD11B1L, OXNAD1, GOLPH3, UBE2Q1, FBXL13, TMEM79, PDE4C, RHOV, GOLM1, UGGT2, GDPD3, PIM3, INTS3, EAF1, SLC9D1, NDUFV2, LOC100506114, TRAF4, MUC4,
B4GALT4, NSUN2, DDA1, HMGN3, MRPL36, PITRM1, BOLA1, STAM, PKIB, UQCC3, DCST2, KRTCAP2, SPICE1, JOSD1, PTGES, EXOC3, RIMOC1, MAP3K10, SMPDL3B, PRCC, SELENOP, DROSHA, YY1AP1, DDX23, HAUS4,
TRPV1, DNAH3, PCED1B, NOTCH3, ECH1, PITRM1-AS1, SDHA, MXD1, AHR, RPP38-DT, TRIM34, CTSL, PPP1R16A, OGDH, ARTN, ATF1, ITGAE, RHBDL1, GPR108, NUP210L, MTX1, OAZ3, C5orf34, GPR156, IER5L,
HSF2BP, DHTKD1, SHARPIN, FLJ32255, SRD5A1, TMPRSS6, FAM174A, TYMP, CCDC152, DAP3, ALDH3B1, MASTL, ZSWIM7, CXCL16, ZSWIM4, C11ORF48, BGLAP, CORO2A, BRD9, HACD1, IFT27, UBL4A, MCL1, LHPP, SCO2,
SLC52A2, STYK1, DNAJC21, RPL37, OTULIN, NR4A2, ADAR, MUC1, C5orf22, ZBTB35, MSTO1, TPPP, MAP3K14-AS1, MRPL9, TMEM256, PDCL3P4, B4GALT1, TFG, ZNF815P, VPS26A, BCAN, LONRF3, KLC2, SOX15, LOC728613,
MT-TW, TGFBR3L, MRPS21, GREP1, CLDN7, CPS1, S100A14, SLC6A6, ACBD5, NUP155, TMEM184A, DSG2, IDI1, ENTREP3, PKD1L2, HHIPL2, COMMD5, NDUFB4, LOC100288152, TACC2, HDHD3, MAP2K2, CAND2, EMC6, CCT5,
LOC654841, SPECC1, OCRL, CASP4, SACK1H, SLC7A2, CD14, OPN3, CRTC2, RUSC1, MIR4707, RAB4B-EGLN2, FAM86JP, HAX1, FBXO6, SIK1, SMCO4, APTR, NANS, MST1R, SCAMP3, LOC100287896, CRYBB2P1, PGD, TSPAN18,
CATSPERD, MSTO2P, MPV17, NQO2, MEF2D, IMPA2, HMGCS1, ZDHHC12, EFNA4, EIPR1, NPR1, NT5C2, FANCL, PYROXD2, CIMAP1B, DAP, TAS2R68P, SH3YL1, IDI2-AS1, BAD, PTER, IRS2, ASH1L-AS1, MRPS30, UBQLN1,
COA6, EGF, THEM4, NR4A1, MCRS1, AHCYL2, CTBP2, PSMD4, RPL8, FKTN, SSR2, CBX3P2, SLC3A2, NUDT5, ZNF622, MVD, ATAD2B, MANSC1, TRIM16L, SLC16A14, NRF1, KCNMB4, LMNA, SHMT1, ABHD3,
MROH1, KIF5B, SNX27, LARP4B, SMUG1, ARHGEF4, LRP8, ESRRA, ILF2, TTC23L, DYNC2I2, KEAP1, DDX11-AS1, TMEM45A, ZDHHC6, TRAF2, L2HGDH, NOXA1, PARD3, TARS2, RREB1, CABYR, DENND4B, LPGAT1, SLC12A7,
ATP8B3, MYL12A, DPY30, RAB4B, GLMP, TAS2R19, GSEC, TPMT, VPS53, TSPAN1, NR2F6, ARHGEF11, KRT7, CLPTM1L, TMEM102, POP7, ECI1, PICK1, ZNF687, DUSP5, CSGALNACT1, SLC25A44, MOCOS, TXNDC17, TMEM38A,
HPCAL1, KIAA0319, IGSF8, ABCG2, HPS6, GPAA1, SACK1E, MINDY3, LARP4, NDUFS4, HSPA14, RAB18, CCNP, OAT, CEACAM19, ETV3, BACH1, GPATCH4, LOC100130547, CYSRT1, C1GALT1, MYO19, DUSP4, CYP1B1, ZNF710,
SRXN1, ABHD17B, LOC100049716, EGLN2, SLC38A10, RAB27B, AMN, IER2, RPS27, AGTRAP, KMO, ZDHHC11B, KANK3, FUCA1, TTC39C, AUH, ANO8, ZNF517, MTPAP, PSCA, CLPP, GCLC, FA2H, ARL5B, ASB13,
CTNNB1, ERN2, GPR157, ZC3H3, PUF60, VPS45, GRAMD1C, MSMO1, BCL3, LPIN2, CARD6, PRKAA1, SERPINB1, TMCO4, CUL2, SAT1, CAPN10, EML2, FASTKD3, MICALL2, IRF2BPL, RNF215, PRPS1, MICU1, N4BP3,
OSTF1, YIF1B, TRAPPC9, AS3MT, ZNF524, MYEOV, UBE2M, STRIP2, HMGB3, WAC, ALDH3A2, S100A6, KANSL2, HIKESHI, CYC1, GSR, ARHGAP39, KLHL2, PSMG3-AS1, ARPC5L, ACADVL, SIPA1, EED, GPX1, KLHL36,
TRIM6-TRIM34, TCP10L, COMMD10, JUNB, SLC7A5, H2BC21, POLR2G, IKBKG, ARHGAP12, RGL3, SNX8, TOB1, LRRC20, CKS2, KIF13B, NAXD, LOC100507316, SELENOH, BORCS7-ASMT, KHDC4, SLC9A3, TXNRD1, LIG4, CACNB2, ABI1,
EEF1AKMT2, ASPH, PITPNM3, CLIC2, HTATIP2, RPS16, TGFBR1, KCTD21-AS1, ARHGEF18, WRNIP1, HIBADH, MSRB2, BOLA2B, DEDD2, TYSND1, MAF1, LRP5, CHEK2, CPE, RAB37, HSH2D, LOC648987, CCZ1B, ADIPOR1, TTC38,
NIPBL, EPPK1, RGS2, TROAP, RHOBTB2, UBAP2L, ASH1L, KCTD21, TAS2R14, GLUL, MIR4258, PYCR1, CSNK1E, PNKD, RDH10, C3, TMEM187, MARK2, TRAPPC12, G6PD, PIH1D1, TRAPPC5, LDLRAD1, PRPF3, SHKBP1,
ACOT13, RPP38, IFI30, UBAC2, PANK4, SLC9A3-OT1, ANKRD10, DHCR7, NADK2, LLGL2, LRRC14, FXR2, SDF2L1, AKR1C3, AHRR, TAS1R3, ENSA, LRP10, LTBP1, ABHD8, OXLD1, SLC71A2, COL4A4, STXBP2, ZFYVE27,
NAA35, OSBP2, C19orf33, CMC2, ABCC3, SDCBP2, RAB10, CBLB, MARVELD1, GPR180, FGD5-AS1, CBY3, MTX2, PIGF, LTC4S, DPY19L1P1, MORC2, ITPKC, PODXL2, ICE1, CYP1A1, ETV3L, NFKB2, LOC100130987, NRIP1,
SCRIB, CSPG5, ICA1, HCN3, MPV17L2, PPP1R26, RNPEPL1, NDUFB7, PROSER2, ADPRHL1, BANP, COL4A3, GTF2A2, STAT4, SLC16A4, ASAH2B, CCDC127, RNF224, WASHC5, PLIN3, CMAS, TINCR, MMP15, BTD, ABCC2,
SLC12A8, AIMP2, DBNDD1, SF3B4, RHPN1, TMEM14C, NUP210, TP53INP2, GAA, NIPSNAP3B, SHTN1, TSKU, ZDHHC9, LOC100128908, ALKBH7, TUFT1, VPS28, CHCHD1, TPCN1, DNAH2, LOC100506548, RPGRIP1, ATP2A2, FASTKD4, ARHGAP44,
H2BC18, CDC123, MGST1, MTRR, TSPAN13, PITPNA-AS1, LOC100506870, IER5, LAMTOR4, CAPN7, SENP3, SLK, GBA1, CERS2, EPAS1, ARPIN, TPBG, NRG4, DYSF, LY6E, PRKAB1, NAMPT, MYL12B, C17orf107, MIR555,
ASRGL1, ANAPC16, LOC440434, BTG3, TEX14, OSGIN1, RAI14, MINK1, ANKMY1, REEP6, ODR4, GBA1LP, COXFA4L3, NDUFA11, MAGOHB, SBNO2, SLC68A1, ECT2, BDH1, CTSC, CYREN, MC1R, PRDX5, CALR, NOD1,
EXOSC4, APRT, EXD3, GLI4, RAD23A, CTNNBIP1, PSMB5, CELSR1, TOMM7, DUSP16, SNHG15, GGCT, POLM, ARGLU1, ABHD4, LIPH, LLGL1, POLD2, BCL6B, IRF3, UPF3A, DCLRE1C, GTPBP4, GRAMD2A, TUBGCP3,
MRPS15, MCUR1, LAMP1, MYOM1, DENND1C, PTPRS, MRPL51, PRUNE1, LOC100132240, SDC1, LOC100506379, SERPINF2, PMVK, PRH1-PRR4, MISP, SQOR, GLRX, ADCY3, SLC7A11, GIPC1, AAMDC, COMMD3, CDC14B, ANAPC15, SPG7,
LINC02878, DCTN6, SLC44A1, ATP5F1C, ABCA12, TMEM38B, ACP5, IQANK1, LOC100510710, H2AC6, MTMR12, PACSIN3, MRPS12, CDYL, AQP1, DCLRE1A, SAMD4B, TNFRSF1A, TSPAN12, OBSCN, MKRN2OS, FPGS, C8G, TNK1, DNAJC27-AS1,
SPINT2, ISG20, ANXA2R, DGAT1, AK7, TSLIG3C, FANCC, CDC37, ING1, TMEM53, SELENBP1, NSDHL, MSLN, KRT10, ZFAND5, NIPSNAP1, IDH1, ADI1, USP6NL, GPCPD1, SUB1, UBL5, RPA3, CAMK2G, PTPDC1,
CCNO, PTPRH, LRTOMT, RFK, MLF2, TOM1, MRPL43, NCF2, DERL2, FAM107B, ADCK5, ATPSCKMT, PRR5-ARHGAP8, IL27RA, STX17-AS1, MUC20

Low expression (761):
ZNF273, ARL15, CLASP2, SIAE, CACNB1, CDC14A, ZMYM5, PCTP, ZNF354B, PDK3, ZBTB44, PSPC1, CFAP97, PJA1, ZDHHC13, TMEM109, MIR641, ZNF107, ZNF30, ZNF490, MPHOSPH8, DDX6, ZNF827, ZNF708, ERO1B,
ZNF709, UBE4A, GRK3, ZNF823, CLDND2, MAP3K2, UQCC1, NFU1, ZNF428, SMPD1, ZMYM2, KBTBD8, MSANTD2, LOC286437, RNF214, CDON, ZNF485, GMDS, FAM169A, UPRT, SRRM5, ZFX, UBE2L6, TAF9B, ARMCX6,
LINC01140, ZNF28, ACBD7, SMIM3, MAP1A, ZNF468, ARMCX3, ZRSR2, ZW10, CDKN2AIP, SRSF6, ZNF611, PHF3, NRGN, ATP6V0E2, SNORD67, ZNF138, ARL2BP, PCCA, WDR54, LOC283788, RAG2, UTP23, RBM22, PDCD7,
LOC646903, RNF111, CLUHP3, STK36, GPR137B, ARCN1, TP53RK, MSL3, DUBR, WDR7, NORAD, C12orf75, ZPR1, ALG9, PARP4, ZNRF2P2, SAYSD1, MAP7D3, RBM7, TSLIG2, OGFRL1, NHEJ1, SGCB, C2orf69, IFI27L2,
GABBR1, LOC646762, TMCC2, ZNF700, LY6G5C, AAR2, WASF1, DYNC2H1, ZNF2, DNPEP, KANSL3, NT5C3B, ZNF616, TRDMT1, GZF1, ATP6V0E2-AS1, FYRD1, IPO5P1, EPB41L2, VPS11, ZNF44, RRM2B, PDPR, ZKSCAN2, POLR1B,
KCTD17, RC3H1, CFAP410, FBXO41, CBL, LOC100507460, ZNF83, HLA-F, ZNF318, RAPGEF6, HIRIP3, YEATS4, ZNF600, CSTF3, STARD7-AS1, NEK1, LRRC37A2, NRSN2, ZNF160, DHX8, UQCRB, FOXO3B, MAGED1, BUD13, HCFC2,
HLA-C, CASP3, CBX6, ZNF407, GPANK1, RBM12, VPS4B, RNF25, ODAD4, FOXJ3, RPUSD4, AQP6, THBS2, PAFAH1B2, EPC2, IFT52, CCR10, SIRAL1, CIRBP, EPG5, ZNF202, PRMT6, PABPC1, EI24, INAFM2,
HIVEP3, UFSP2, CYLD, HERPUD1, ZBTB18, GLIPR2, AP1S2, SLC25A51, NDRG4, NCOA5, DCTN4, CIBAR1, GNAZ, SIK3, ZFP30, HDAC3, ZKSCAN3, LOC100506014, ZNF100, SKA1, SLC66A2, RBM43, SLC29A1, UNC13B, MIR616,
PEF1, ATXN7L2, MTMR10, EXOSC6, KMT2A, ZNF680, BRD8, POLN, HINFP, IMMT, NPHP1, TOMM34, DLK2, TBC1D25, TLE4, ZNF527, CSNK2B, PRIMPOL, MRPL35, PABPC3, DPY19L2P3, SNPH, ZNF578, ULBP1, ZNF833P,
KCTD12, LPCAT2, PUS3, RBM27, RBBP6, ETFB, ZNF799, PLCD4, PROX2, PIP4P2, TCAF2, BCLAF1, RECK, DYRK4, SYS1, REV3L, TAF4B, TUBGCP5, ZNF431, B3GAT2, ZNF503, ZNF844, TRIM23, ZNF791, BACE1-AS,
CZIB, PIK3C3, PHLPP2, ZNF808, HELZ, TRIM39, ZRANB3, RNF139, MALT1, CEP112, RBPJ, FBXO8, ZNF430, CWC27, GCC2, ATXN7L1, TXNL1, ACVR1C, HOXC6, EIF4EBP3, ZNF875, BCLAF3, TTPAL, DCTD, ZNF562,
APBB1, SPOP, FGF7P3, TCTA, ARHGAP17, MTCH1, SUGP1, ZNF654, C18orf54, SCAF8, POLA1, RCN1, ZNF792, THUMPD1, KDSR, CMTR1, ZNF462, GARRE1, ZNF587B, CEP164, TRAF6, PKNOX1, ZNF443, EIF3F, ATP5F1A,
RPGRIP1L, ZNF493, HMGB2, AMBRA1, CHEK1, KBTBD4, TRIM68, CYFIP2, RPS15, DCAF5, VSIG10L, HOXB3, VPS26B, MEX3C, SEMA4F, SERPINE2, ARK2N, SAMHD1, ZNF703, H2AX, ANK1, SNX7, ZNF343, LOC90784, SLC25A42,
NMT2, FAM174C, MUM1, TIMM21, ZNF329, LARGE1, IK, YBX1, KIF3A, ZNF292, ULBP2, FAM171B, NFRKB, CCDC74A, GSTM2, ZNF681, REXO2, HPF1, ZNF738, CNPPD1, MOSMO, ROBO3, DDX19A, NIFK-AS1, SNX25,
MTSS1, SEC14L1, FAM53C, WDFY1, PML, HS2ST1, RNF34, ARMC5, ZNF236, CCP110, ZNF726, LOC100652768, RFXAP, CEP104, SMAP1, SYF2, STK11IP, NARS1, AK4, AMH, LOC554249, CREB5, CEP44, PRDM10, GRIP1,
SNX29, TXLNG, DDX18, BEND7, CTSO, SEMA6C, LOC100507283, NSMAF, TTC21A, ZNF436, EIF5A2, MAPRE1, SGPP2, HLA-G, C19orf25, MTRFR, TLDC2, PARP3, ASXL1, SLC41A1, LIX1L, INO80D, RLIM, LANCL2, DYRK2,
GEMIN5, FRG1, KLF12, JPX, KDM4A, CSPP1, PSMA3-AS1, ELMO2, TAF1, ASB7, AARS2, PIKFYVE, CDC23, AIDA, CDK14, TRIM36, UBE2Z, UBQLN2, KIRREL2, NCAPD3, CNEP1R1, KPNA3, JAM3, SHISAL2B, ZNF608,
EFNB1, ID2, SARS1, NUS1, ARHGEF12, TM2D3, APLN, ZBTB26, NFIX, RNF38, RUNDC3B, ZNF625-ZNF20, ZFP14, LRRC49, ZIC2, SSH1, IFT46, SPCS3, PARP16, PLEKHA4, ZNF442, STT3A, EXOG, KANSL1L, STK4,
CWC25, GSTM1, SCML2, REV1, GPATCH1, SLC39A13, ZNF81, DERL1, ACAD11, STARD9, ATRX, MT-TG, MPP1, CTCF, AZIN2, DAZAP1, LSM14A, BMP4, MAN1A1, MYO9A, CRY2, FOXRED1, SRPRA, PDF, ARHGEF40,
ANKRD40, ANKRD37, SMAD2, HCG25, UBASH3B, MPI, ZNF850, DPAGT1, USP27X, ZSWIM1, ZNF271P, CYP2U1, ZNF136, MADD, TSR2, LOC100129215, MYH3, SLC25A53, GCNA, COLGALT2, NCAPH, ZNF20, C15orf40, ZMYM4, ELK4,
NPIPA5, CSTPP1, LAS1L, MTDH, RNASEH2C, SIRT2, IFTAP, SF3B3, OAF, ADAM22, RMDN1, STK11, DSN1, PLA2G15, LOC100506136, CLCN3, KDM4A-AS1, BLMH, ZNF764, HDGFL3, ZNF689, KAT7, LARS1, ACCS, SNORD58C,
UAP1L1, FNBP4, SIRPA, MIR548D1, SMAD7, SPAG5-AS1, FBXO3, HMG20A, CCDC15, FAM171A1, F2R, C2CD2L, SLC4A3, FNIP1, ST6GALNAC6, ZNF321P, AP4B1, CGGBP1, PLAGL2, RNF26, G3BP1, APOBEC3C, LIN37, FYN, BRD3OS,
NFAT5, PEX3, CPNE1, ZNF573, MBD2, RIBC1, BIVM, INSIG2, RORA, CHSY1, DAXX, CNNM3, SUCLG1, SREK1, DHX35, NUDT12, DISP2, F8, ZNF41, RAB6B, RAD21, MED4, NCK2, DNTTIP1, MPHOSPH9,
SORL1, HMGN4, AKAP17A, TJAP1, YY2, ZNF33B, FTCDNL1, VIRMA, CCNG1, L3MBTL3, RNF2, SORBS1, DYM, ARFGAP2, ZMYND12, ADNP2, NDUFAF2, MAD2L1BP, BFAR, TRIM52-AS1, PIAS2, NTAN1, AP5S1, GID4, ZNF613,
TMA16, TYW3, BBS9, LOC731605, CTIF, CYB561D1, PBDC1, ZBTB40, STARD7, C2orf81, ZFP1, WLS, RASGRP1, MSL2, NBDY, UTP25, DYNC1LI1, LOXL3, LIMS1, BTN2A2, ZNF286B, TMED6, ZNF816-ZNF321P, UBAP2, NOP14-AS1,
GXYLT2, ITGA10, ZNF816, USP2-AS1, ZNF514, BCKDK, IVD, TPX2, RPS4X, FBXW7, SLC5A3, ELP4, MORF4L1, ICA1L, DRC12, SLC16A1-AS1, ZNF704, ZHX3, LRRC58, NOL9, ACD, ZSCAN22, NDRG2, FAM76A, TMEM64,
SYNE3, FAM13B, XPO4, ARID1B, RNASE4, EFHC1, HMOX2, PAX6, TBC1D20, ZNF675, TERF2IP, CAPRIN1, C12orf43, POGLUT2, NONO, PARP6, CEP135, ZNF184, ZMYM6, CTDP1, EIF2AK3, MAP3K12, MIR1825, NEB, LRCH1,
LARP1, CCDC171, CASD1, KIZ, SNX19, GRPEL2, USP27X-DT, PAN3, DNAJC6, ZNF618, AP4B1-AS1, ZSCAN5A, ZNF596, IGDCC4, ZCCHC2, COL11A2, ARL14EP, POLR2C, BCL2, UBA1, MON2, C19orf12, DCPS, TTLL11, GABPA,
ANK2, ALKBH8, HAUS1, GCNT1, SLC2A6, ITGA1, DSTYK, CRYZL1, PARP10, PLEKHG5, MIR4743, HOMER2, SYNC, ARHGEF25, PROZ, HNRNPA1L2, LOC257396, APOBEC3F, FAM135A, DPF1, ACTR8, FAM216A, PIK3AP1, GOPC, TRAPPC11,
SON, DCTN3, MMP24, RTN4RL2, ZFP90, PDRG1, JCAD, NCOA6, MCM3AP-AS1, HLA-B, RBFA, DOK3, PTPN9, RFX7, ANG, SLC7A6OS, MLST8, KRABD5, C1orf21, ATP5F1D, ATP8B2, SLC5A2, MRPS6, VWCE, RAB36,
ZNF845, BLTP3B, ANKRD31, GNAT2, MIR4793, PLCE1, TGFBRAP1, SLC13A3, DDHD1, ZNF566, DIMT1
